# mRNA m(6)A methyltransferase activity

Organism: Canis lupus familiaris
Source: Gene Ontology annotations
Aspect: molecular function
Evidence codes: IBA biological aspect of ancestor; IEA electronic annotation

Catalysis of the reaction: an adenosine in mRNA + S-adenosyl-L-methionine = an N(6)-methyladenosine in mRNA + H+ + S-adenosyl-L-homocysteine. This activity is the methylation of adenines in mRNA with the consensus sequence RRACH, where R is a purine, and H is C, A, or U.

Genes annotated directly (5):
- HPD (4-hydroxyphenylpyruvate dioxygenase): enables, IEA
- METTL14 (methyltransferase 14, N6-adenosine-methyltransferase non-catalytic subunit): enables, IEA
- METTL16 (methyltransferase 16, RNA N6-adenosine): enables, IBA; IEA
- METTL3 (methyltransferase 3, N6-adenosine-methyltransferase complex catalytic subunit): enables, IEA; IBA
- TMT1A (thiol methyltransferase 1A): enables, IEA

Identifier: GO:0001734
Synonyms: mRNA (N6-adenosine)-methyltransferase activity
Parent terms: is a mRNA methyltransferase activity
